# serine-type endopeptidase activity

Organism: Homo sapiens
Source: Gene Ontology annotations
Aspect: molecular function
Evidence codes: EXP inferred from experiment; IBA biological aspect of ancestor; IDA direct assay; IEA electronic annotation; IMP mutant phenotype; ISS sequence or structural similarity; NAS non-traceable author statement; TAS traceable author statement

Catalysis of the hydrolysis of internal, alpha-peptide bonds in a polypeptide chain by a catalytic mechanism that involves a catalytic triad consisting of a serine nucleophile that is activated by a proton relay involving an acidic residue (e.g. aspartate or glutamate) and a basic residue (usually histidine).

Genes annotated directly (95):
- GZMH (granzyme H): enables, NAS PMID:2193684; NAS PMID:2402757; IEA; IBA
- KLK3 (kallikrein related peptidase 3): enables, IMP (has input SEMG1; has input SEMG2) PMID:15563730; TAS; IEA; IBA
- F2 (coagulation factor II, thrombin): enables, IDA PMID:12855810; IDA PMID:1672265; IEA; IBA
- PCSK7 (proprotein convertase subtilisin/kexin type 7): enables, TAS; IEA; IBA
- TMPRSS2 (transmembrane serine protease 2): enables, IDA PMID:25122198; TAS; IEA
- CTRB1 (chymotrypsinogen B1): enables, NAS PMID:2917002; IEA; IBA
- ELANE (elastase, neutrophil expressed): enables, IDA (has input UniProtKB:P62805; part of neutrophil extracellular trap formation; occurs in nucleus) PMID:20974816; IDA (part of neutrophil-mediated killing of symbiont cell) PMID:29306874; EXP PMID:29539421; IDA (has input GSDMB; part of negative regulation of pyroptotic inflammatory response) PMID:36899106; 3 more
- TPSB2 (tryptase beta 2): enables, NAS PMID:9920877; IEA; IBA
- MBTPS1 (membrane bound transcription factor peptidase, site 1): enables, EXP PMID:11163209; IMP PMID:21719679; IDA PMID:34349020; TAS PMID:9809072; 2 more
- KLK14 (kallikrein related peptidase 14): enables, NAS PMID:10969073; IDA PMID:15654974; IDA PMID:16885167; IDA PMID:17110383; 3 more
- ACR (acrosin): enables, IDA PMID:6802470; IEA; IBA
- F9 (coagulation factor IX): enables, EXP PMID:12444082; EXP PMID:20121197; EXP PMID:20121198; EXP PMID:2592373; 3 more
- HPN (hepsin): enables, IDA PMID:16908524; IEA
- TPSAB1 (tryptase alpha/beta 1): enables, NAS PMID:2187193; IEA; IBA
- RHBDD1 (rhomboid domain containing 1): enables, IDA PMID:18953687; IEA; IBA
- TLL1 (tolloid like 1): enables, TAS; IEA
- SEC11A (SEC11 homolog A, signal peptidase complex subunit): enables, IDA PMID:34388369; TAS; IEA
- GZMK (granzyme K): enables, IDA (has input BID; part of positive regulation of release of cytochrome c from mitochondria) PMID:17308307; IDA PMID:19059912; IDA (has input F2R; part of protein maturation) PMID:35881628; IDA (has input F2RL1; part of protein maturation) PMID:35881628; 6 more
- PCSK9 (proprotein convertase subtilisin/kexin type 9): enables, IDA PMID:12552133; IEA; IBA
- MMP8 (matrix metallopeptidase 8): enables, IDA PMID:16192646; IDA PMID:2164002; TAS
- KLK8 (kallikrein related peptidase 8): enables, IDA PMID:16337200; IEA; IBA
- KLK2 (kallikrein related peptidase 2): enables, TAS PMID:10463585; IDA PMID:9042371; IEA; IBA
- TMPRSS3 (transmembrane serine protease 3): enables, NAS PMID:11068177; NAS PMID:11137999; IEA
- TLL2 (tolloid like 2): enables, TAS; IEA
- KLK9 (kallikrein related peptidase 9): enables, NAS PMID:11054574; IEA; IBA
- PCSK6 (proprotein convertase subtilisin/kexin type 6): enables, IDA PMID:8218226; IDA PMID:8615794; IDA PMID:8906861; IEA; 1 more
- PRSS2 (serine protease 2): enables, IDA PMID:12709065; IDA PMID:12731883; TAS; IEA; 1 more
- CFB (complement factor B): enables, IDA (has input C5; has output C5; has output C5; part of complement activation, alternative pathway; occurs in symbiont cell surface) PMID:30643019; EXP PMID:3638964; IDA (has input C3; has output C3; has output C3; part of protein maturation; part of complement activation, alternative pathway) PMID:3638964; EXP PMID:624565; 9 more
- LTF (lactotransferrin): enables, TAS PMID:9770539; IEA
- F12 (coagulation factor XII): enables, EXP PMID:11204562; IDA PMID:18725990; IDA PMID:6793628; TAS; 2 more
- CORIN (corin, serine peptidase): enables, IDA PMID:10880574; IDA PMID:21518754; IDA PMID:21763278; TAS; 1 more
- OVCH2 (ovochymase 2): enables, IDA PMID:32499443; IEA; IBA
- FAP (fibroblast activation protein alpha): enables, IDA PMID:10593948; EXP PMID:14751930; EXP PMID:16223769; EXP PMID:16410248; 5 more
- LONP1 (lon peptidase 1, mitochondrial): enables, EXP PMID:14739292; EXP PMID:17420247; IEA
- TMPRSS13 (transmembrane serine protease 13): enables, NAS PMID:11267681; IEA
- LPA (lipoprotein(a)): enables, IDA PMID:2531657; IEA
- PREP (prolyl endopeptidase): enables, TAS PMID:9695945; IEA
- SEC11C (SEC11 homolog C, signal peptidase complex subunit): enables, IDA PMID:34388369; IEA
- CTSG (cathepsin G): enables, EXP PMID:10512690; IDA (has input SERPINB13) PMID:12504904; IDA PMID:15100291; EXP PMID:29077095; 7 more
- PRSS36 (serine protease 36): enables, IDA PMID:15536082; IEA; IBA
- F7 (coagulation factor VII): contributes to, IDA (occurs in endothelial cell of umbilical vein; part of blood coagulation; has input F10) PMID:24998411 | enables, TAS PMID:3037537; IEA
- TMPRSS4 (transmembrane serine protease 4): enables, NAS PMID:10825129; IEA
- C2 (complement C2): enables, EXP PMID:12878586; IDA (has input C5; has output C5; has output C5; part of complement activation, classical pathway) PMID:12878586; EXP PMID:14561755; IDA (has input C3; has input C3) PMID:14561755; 9 more
- DAG1 (dystroglycan 1): enables, EXP PMID:17905726
- PRTN3 (proteinase 3): enables, EXP PMID:11389039; IMP PMID:22266279; IMP PMID:23202369; IDA PMID:28240246; 2 more
- F11 (coagulation factor XI): enables, TAS PMID:10823824; NAS PMID:9593722; IEA
- HTRA2 (HtrA serine peptidase 2): enables, TAS PMID:10644717; TAS PMID:10873535; IMP PMID:10971580; IDA (has input XIAP; part of intrinsic apoptotic signaling pathway in response to DNA damage) PMID:11602612; 5 more
- HGFAC (HGF activator): enables, TAS PMID:7683665; IEA; IBA
- CTSH (cathepsin H): enables, ISS; IEA
- BMP1 (bone morphogenetic protein 1): enables, TAS; IEA
- PLG (plasminogen): enables, IDA (occurs in cell surface) PMID:14688145; IDA PMID:14699093; IDA (has input fibrinogen complex) PMID:17307854; IMP PMID:18070902; 6 more
- GZMB (granzyme B): enables, IDA (has input LMNB1; occurs in nucleus) PMID:11331782; EXP PMID:1985927; IDA (part of granzyme-mediated programmed cell death signaling pathway; occurs in cytoplasm) PMID:20038786; TAS PMID:2049336; 8 more
- PRSS56 (serine protease 56): enables, IEA; ISS; IBA
- KLK6 (kallikrein related peptidase 6): enables, NAS PMID:12878203; IDA PMID:16885167; IEA; IBA
- MMP9 (matrix metallopeptidase 9): enables, EXP PMID:17428795; TAS
- C1R (complement C1r): enables, IDA (has input C1S; has output C1S; has output C1S; part of zymogen activation; part of complement activation, classical pathway) PMID:11445589; IDA (has input C1S; has output C1S; has output C1S; part of zymogen activation; part of complement activation, classical pathway) PMID:11673533; IDA (has output C1R; part of zymogen activation; part of complement activation, classical pathway) PMID:11673533; IDA (part of complement activation, classical pathway; part of zymogen activation; has input C1S; directly positively regulates serine-type endopeptidase activity) PMID:11673533; 10 more
- CELA1 (chymotrypsin like elastase 1): enables, IEA; ISS; IBA
- PLAT (plasminogen activator, tissue type): enables, IDA PMID:1695900; IDA PMID:8508955; TAS; IEA; 1 more
- GZMA (granzyme A): enables, IDA (has input LMNB1; occurs in nucleus; has input LMNA; occurs in nucleus) PMID:11331782; IDA PMID:12819770; IDA PMID:32299851; IDA (part of protein maturation; part of granzyme-mediated programmed cell death signaling pathway; occurs in cytoplasm; has input GSDMB) PMID:34022140; 4 more
- KLK13 (kallikrein related peptidase 13): enables, NAS PMID:10766816; IEA; IBA
- FURIN (furin, paired basic amino acid cleaving enzyme): enables, IDA PMID:10567353; IMP PMID:11799113; IDA PMID:1438214; EXP PMID:1629222; 18 more
- F10 (coagulation factor X): enables, IMP PMID:12574802; IDA PMID:17469850; TAS PMID:3011603; IEA; 1 more
- CFI (complement factor I): enables, TAS PMID:2956252; TAS PMID:8604219; IEA
- PRSS1 (serine protease 1): enables, TAS PMID:8841182; TAS; IEA; IBA
- PARL (presenilin associated rhomboid like): enables, IMP PMID:22915595; IDA PMID:29301859; IDA (part of mitochondrial protein processing; part of regulation of protein localization to mitochondrion; occurs in mitochondrial inner membrane; has input STARD7; directly positively regulates phosphatidylcholine transfer activity) PMID:29301859; IEA; 1 more
- PCSK5 (proprotein convertase subtilisin/kexin type 5): enables, IDA PMID:8901832; IEA; IBA
- PCSK1 (proprotein convertase subtilisin/kexin type 1): enables, IEA; ISS; IBA
- CMA1 (chymase 1): enables, TAS PMID:1894611; IDA PMID:1919436; NAS PMID:8144971; IEA; 1 more
- CELA2A (chymotrypsin like elastase 2A): enables, TAS PMID:2834346; EXP PMID:31358993; IEA; IBA
- PCSK2 (proprotein convertase subtilisin/kexin type 2): enables, IDA PMID:7626024; IDA (has input CRH; part of peptide hormone processing) PMID:8879041; IEA; IBA
- GZMM (granzyme M): enables, IMP (has input SERPINB4) PMID:21857942; IEA; IBA
- KLK12 (kallikrein related peptidase 12): enables, NAS PMID:11054574; IEA; IBA
- CELA2B (chymotrypsin like elastase 2B): enables, TAS PMID:3427074; IEA; IBA
- CLPP (caseinolytic mitochondrial matrix peptidase proteolytic subunit): enables, IDA PMID:11923310; EXP PMID:15522782; EXP PMID:22354088; IEA; 1 more
- TYSND1 (trypsin like peroxisomal matrix peptidase 1): enables, EXP PMID:22002062; IMP PMID:22002062; IEA; IBA
- PLAU (plasminogen activator, urokinase): enables, IDA (part of positive regulation of extracellular matrix disassembly; occurs in cell surface; has input PLG; directly positively regulates serine-type endopeptidase activity) PMID:1829461; TAS; IEA; IBA
- PROC (protein C, inactivator of coagulation factors Va and VIIIa): enables, TAS PMID:15005336; IMP PMID:25748729; IEA; IBA
- APEH (acylaminoacyl-peptide hydrolase): enables, IDA PMID:17241160; TAS; IEA; IBA
- RHBDL2 (rhomboid like 2): enables, IDA PMID:19850051; IEA; IBA
- KLK15 (kallikrein related peptidase 15): enables, NAS PMID:11010966; IEA; IBA
- PRSS3 (serine protease 3): enables, IDA PMID:11827488; IDA PMID:14507909; EXP PMID:18077447; IDA PMID:25301953; 5 more
- KLK1 (kallikrein 1): enables, TAS PMID:2686621; NAS PMID:7749372; IEA; IBA
- HTRA1 (HtrA serine peptidase 1): enables, TAS PMID:9852107; IEA; IBA
- F3 (coagulation factor III, tissue factor): contributes to, IDA (occurs in endothelial cell of umbilical vein; part of blood coagulation; has input F10) PMID:24998411
- MMP2 (matrix metallopeptidase 2): enables, EXP PMID:17428795; TAS
- KLK5 (kallikrein related peptidase 5): enables, NAS PMID:11054574; EXP PMID:16885167; IDA PMID:16885167; IEA; 1 more
- PRSS22 (serine protease 22): enables, IDA PMID:11602603; IEA
- KLKB1 (kallikrein B1): enables, TAS PMID:1993180; IEA
- MASP2 (MBL associated serine protease 2): enables, IDA (has input C2; has output C2; has output C2; part of zymogen activation; part of complement activation, lectin pathway) PMID:11527969; IDA (has input UniProtKB:P0C0L4-PRO_0000005968; has output UniProtKB:P0C0L4-PRO_0000005969; has output UniProtKB:P0C0L4-PRO_0000005970; part of zymogen activation; part of complement activation, lectin pathway) PMID:11527969; IDA (has input C2; has output C2; part of zymogen activation; part of complement activation, lectin pathway) PMID:22691502; IDA (has input UniProtKB:P0C0L4-PRO_0000005968; has output UniProtKB:P0C0L4-PRO_0000005970; part of protein maturation; part of complement activation, lectin pathway) PMID:22691502; 8 more
- DPP4 (dipeptidyl peptidase 4): enables, EXP PMID:8100523; EXP PMID:8798518; IEA
- MASP1 (MBL associated serine protease 1): enables, IDA PMID:11527969; IDA (has input CFD; has output CFD; part of protein maturation; part of complement activation, alternative pathway) PMID:20038603; IDA (has input MASP2; has output MASP2; part of zymogen activation; part of complement activation, lectin pathway) PMID:22691502; IDA (has input MASP2; has output MASP2; part of zymogen activation; part of complement activation, lectin pathway) PMID:22966085; 7 more
- CELA3A (chymotrypsin like elastase 3A): enables, TAS PMID:2460440; IEA; IBA
- CFD (complement factor D): enables, TAS PMID:1374388; IDA (has input CFB; has output CFB; part of complement activation, alternative pathway; part of zymogen activation) PMID:21205667; IDA (has input CFB; has output CFB; part of complement activation, alternative pathway; part of zymogen activation) PMID:22362762; IDA (has input CFB; has output CFB; part of complement activation, alternative pathway; part of zymogen activation) PMID:6769474; 5 more
- CELA3B (chymotrypsin like elastase 3B): enables, NAS PMID:2737288; TAS PMID:2826474; IEA; IBA
- C1S (complement C1s): enables, IDA PMID:11527969; EXP PMID:16169853; IDA (has input SERPING1) PMID:16169853; IDA (has input C2; has output C2; has output C2; part of zymogen activation; part of complement activation, classical pathway) PMID:16169853; 19 more

Genes annotated directly: enables, IEA (30):
TMPRSS11A, TMPRSS11E, TMPRSS7, PRSS50, TPP1, LONP2, PRSS55, TPP2, TMPRSS6, PRSS8, PRSS23, SEC11B, TMPRSS12, TMPRSS15, TMPRSS11D, TMPRSS11F, IMMP2L, PRSS51, IMMP1L, OVCH1, PREPL, TMPRSS9, RHBDD2, CTSC, PRSS41,
PRSS27, TMPRSS5, TMPRSS11B, ST14, PRSS46P

Genes annotated directly: enables, IEA; IBA (33):
- AZU1 (azurocidin 1)
- C1RL (complement C1r subcomponent like)
- CTRB2 (chymotrypsinogen B2)
- CTRC (chymotrypsin C)
- CTRL (chymotrypsin like)
- HABP2 (hyaluronan binding protein 2)
- HTRA3 (HtrA serine peptidase 3)
- HTRA4 (HtrA serine peptidase 4)
- KLK10 (kallikrein related peptidase 10)
- KLK11 (kallikrein related peptidase 11)
- KLK4 (kallikrein related peptidase 4)
- KLK7 (kallikrein related peptidase 7)
- PCSK4 (proprotein convertase subtilisin/kexin type 4)
- PROZ (protein Z, vitamin K dependent plasma glycoprotein)
- PRSS12 (serine protease 12)
- PRSS21 (serine protease 21)
- PRSS29P (serine protease 29, pseudogene)
- PRSS33 (serine protease 33)
- PRSS38 (serine protease 38)
- PRSS3P2 (PRSS3 pseudogene 2)
- PRSS42P (serine protease 42, pseudogene)
- PRSS45P (serine protease 45, pseudogene)
- PRSS47P (serine protease 47, pseudogene)
- PRSS48 (serine protease 48)
- PRSS53 (serine protease 53)
- PRSS54 (serine protease 54)
- PRSS57 (serine protease 57)
- PRSS58 (serine protease 58)
- RHBDD3 (rhomboid domain containing 3)
- RHBDL1 (rhomboid like 1)
- RHBDL3 (rhomboid like 3)
- TPSD1 (tryptase delta 1)
- TPSG1 (tryptase gamma 1)

Genes annotated directly: enables, IBA (7):
HP HPR PRRG1 PRRG2 PRRG3 PRRG4 UBAC2

Genes annotated directly: enables, TAS (14):
ACOT2 CTSS MMP1 MMP3 MMP19 CTSK CTSV MMP10 MMP11 ADAM8 MMP13 MMP14 MMP7 MMP12

Shown not to apply (4):
- HGF (hepatocyte growth factor): enables, NAS PMID:2531289
- PRSS37 (serine protease 37): enables, IBA
- RHBDF1 (rhomboid 5 homolog 1): enables, IDA PMID:21439629; IBA
- RHBDF2 (rhomboid 5 homolog 2): enables, IBA

Complexes and other annotated entities (36):
- Active Protein C complex: enables, IDA PMID:12029084
- alpha-thrombin complex: enables, IDA PMID:22457833
- Alternative pathway C3 convertase complex C3bBb: enables, NAS PMID:27031863
- Alternative pathway fluid-phase C3 convertase complex C3(H2O)Bb: enables, NAS PMID:27031863
- Alternative pathway pathogen cell-bound C3 convertase complex C3bBbP: enables, NAS PMID:23901101
- Alternative pathway pathogen cell-bound C5 convertase complex C3bBbC3bP: enables, NAS PMID:23901101
- Alternative pathway solid-phase C5 convertase complex C3bBbC3b: enables, NAS PMID:27031863
- CL-LK-MASP1 lectin-protease complex: enables, IDA PMID:24174618
- CL-LK-MASP2 lectin-protease complex: enables, IDA PMID:24174618
- Classical and lectin pathway C3 convertase complex C4b2a-A: enables, IDA PMID:6906228
- Classical and lectin pathway C3 convertase complex C4b2a-B: enables, IDA PMID:6906228
- Classical and lectin pathway C5 convertase complex C4b2a3b-A: enables, IDA PMID:12878586
- Classical and lectin pathway C5 convertase complex C4b2a3b-B: enables, IDA PMID:12878586
- Coagulation factor Va-Xa complex: enables, IDA PMID:14982929
- Coagulation factor VIIa - tissue factor complex: enables, IDA PMID:18640965; IDA (occurs in endothelial cell of umbilical vein; part of blood coagulation; has input F10) PMID:24998411
- Coagulation factor VIIIa-IXa complex: enables, IDA PMID:1730085
- Coagulation factor Xa complex: enables, IDA PMID:14982929
- Coagulation factor XIa complex: enables, NAS PMID:10823824
- Coagulation factor XIIa complex: enables, IDA PMID:18725990
- Complement C1 complex: enables, NAS PMID:11527969
- Complement factor I complex: enables, IDA PMID:28671664
- Complement factor I-H-C3b complex: enables, IDA PMID:28671664
- FCN1-MASP1 lectin-protease complex: enables, IDA PMID:16116205
- FCN1-MASP2 lectin-protease complex: enables, IDA PMID:16116205
- FCN2-MASP1 lectin-protease complex: enables, IDA PMID:10679061
- FCN2-MASP2 lectin-protease complex: enables, IDA PMID:10679061
- FCN3-MASP1 lectin-protease complex: enables, IDA PMID:11907111
- FCN3-MASP2 lectin-protease complex: enables, IDA PMID:11907111
- Kallikrein complex: enables, IDA PMID:874082
- MBL2-MASP1 lectin-protease complex: enables, IDA PMID:22691502
- MBL2-MASP2 lectin-protease complex: enables, IDA PMID:22691502
- Mitochondrial endopeptidase ClpXP complex: enables, IDA PMID:15522782
- Signal peptidase complex, SEC11A variant: enables, IDA PMID:34388369
- Signal peptidase complex, SEC11C variant: enables, IDA PMID:34388369
- Thrombin-Thrombomodulin complex: enables, NAS PMID:12524220
- uPA-uPAR complex: enables, IDA PMID:1689240

Identifier: GO:0004252
Parent terms: is a endopeptidase activity; is a serine-type peptidase activity
